Organism: Mus musculus
Source: miEAA, GO Annotations indirect mature

microRNAs (1):
- mmu-miR-26a-5p

microRNA set: phospholipase D activator activity (GO:1990583)
